Relations of Homo sapiens RGN in curated interaction databases, through Pathway Commons

RGN interacts with HINT1 (BioGRID) [PMID 26344197]; HSPE1 (BioGRID) [PMID 26344197]; NR1D2 (BIND/HPRD) [PMID 15604093]; OAZ3 (IntAct/BioGRID) [PMID 28514442, 33961781]; SGO2 (IntAct/BioGRID) [PMID 28514442]; SOD1 (BioGRID) [PMID 26344197]; THRA (BIND/BioGRID/HPRD) [PMID 15604093]; WDR1 (BioGRID) [PMID 26344197].